negative regulation of protein deubiquitination (GO:0090086)
Mus musculus, miEAA, GO Annotations indirect mature

microRNAs (1):
- mmu-miR-155-3p
